Organism: Homo sapiens
Source: DGIdb

Targets (4):
- TAS2R14 (taste 2 receptor member 14): agonist; GuideToPharmacology
- ALDH1A1 (aldehyde dehydrogenase 1 family member A1): DTC
- TAS2R20 (taste 2 receptor member 20): agonist; GuideToPharmacology
- TAS2R39 (taste 2 receptor member 39): agonist; GuideToPharmacology

Compound: VANILLIN
